Organism: Bos taurus
Source: Gene Ontology annotations
Aspect: biological process
Evidence codes: IEA electronic annotation

Genes annotated directly (1):
- OSR1 (odd-skipped related transcription factor 1): involved in, IEA

GO term: posterior mesonephric tubule development
The progression of the posterior mesonephric tubule over time, from its initial formation to the mature structure. The posterior mesonephric tubule is an epithelial tube that is part of the mesonephros.
Identifier: GO:0072166
Parent terms: is a mesonephric tubule development
Child terms with annotated genes: specification of posterior mesonephric tubule identity (1)
